# Quifenadine H1-Antihistamine Action

Organism: Homo sapiens
Source: PathWhiz, Enrichment Map gene sets

Genes (8):
- GNG2 (G protein subunit gamma 2)
- PRKCB (protein kinase C beta)
- HRH1 (histamine receptor H1)
- ITPR1 (inositol 1,4,5-trisphosphate receptor type 1)
- PLCB1 (phospholipase C beta 1)
- GNAQ (G protein subunit alpha q)
- NFKB1 (nuclear factor kappa B subunit 1)
- GNB1 (G protein subunit beta 1)

Identifier: PW061693
